Relations of Homo sapiens CLRN3 in MSigDB transcription factor motif sets, through Pathway Commons

CLRN3 has its expression controlled by GATA1; GATA6; HNF4A; NR2F2; PPARA.